putrescine catabolic process
Gallus gallus, Gene Ontology annotations

The chemical reactions and pathways resulting in the breakdown of putrescine, 1,4-diaminobutane; putrescine is the metabolic precursor of spermidine and spermine.

Identifier: GO:0009447
Synonyms: putrescine breakdown; putrescine catabolism; putrescine degradation
Parent terms: is a polyamine catabolic process; is a putrescine metabolic process
Aspect: biological process
Evidence codes: IEA electronic annotation

Genes annotated directly (2):
- SAT1 (spermidine/spermine N1-acetyltransferase 1): involved in, IEA
- PAOX (polyamine oxidase): involved in, IEA
